CDC73 (Saccharomyces cerevisiae): relations recorded in curated interaction databases

CDC73 interacts with ADH1 (BioGRID) [PMID 20732871]; ATE1 (IntAct/BioGRID) [PMID 16554755]; BAT2 (IntAct/BioGRID) [PMID 16554755]; CCR4 (BioGRID) [PMID 9891041]; CCT3 (IntAct) [PMID 19536198]; CHD1 (IntAct/BioGRID) [PMID 16429126, 29019976]; CTR9 (IntAct/BioGRID) [PMID 10219085, 11805826, 12242279, 12667454, 14759368, 16429126 and 6 more]; INO80 (BioGRID) [PMID 26798134]; LEO1 (IntAct/BioGRID) [PMID 11884586, 12242279, 14759368, 16429126, 16554755, 18469135 and 4 more]; MSI1 (IntAct) [PMID 11283351]; NAB2 (BioGRID) [PMID 19840948]; PAF1 (IntAct/BioGRID) [PMID 9032243, 9891041, 11884586, 12242279, 14759368, 16429126 and 7 more]; PDB1 (IntAct/BioGRID) [PMID 16554755]; RTF1 (IntAct/BioGRID) [PMID 11805826, 11884586, 11927560, 12242279, 14759368, 16429126 and 6 more]; SEC63 (IntAct) [PMID 19536198]; SEN1 (IntAct) [PMID 16554755, 18342605]; SRP68 (IntAct/BioGRID) [PMID 16554755]; SSA1 (IntAct/BioGRID) [PMID 16429126, 19536198]; SSA2 (IntAct/BioGRID) [PMID 19536198]; TAF10 (BioGRID) [PMID 12052880]; TCP1 (IntAct) [PMID 19536198]; VMA21 (BioGRID) [PMID 22940862].
CDC73 is in a complex with CTR9 (IntAct) [PMID 14681455]; LEO1 (IntAct) [PMID 14681455]; PAF1 (IntAct) [PMID 14681455]; RTF1 (IntAct) [PMID 14681455].